Transcription factor: CUX2 (cut like homeobox 2)
Species: Homo sapiens
Database: ChEA3, GTEx co-expression library
Content: the 300 genes whose expression follows the factor's most closely across GTEx samples

Co-expressed genes (300):
MPPED1, COL26A1, HAPLN4, SYT7, ASPDH, PNKD, SLC22A9, LINC01018, LINC00507, ANKRD24, FAM163B, LINC01007, C2orf72, KCNS1, SEC14L2, PAQR9-AS1, LINC00574, AZGP1P1, PROC, CBLN2, DCXR, ADCY1, SLC27A5, MAT1A, PIPOX,
PLGLA, CHRNA4, RIMS3, SLC22A1, F7, C3P1, C1orf115, F12, BHLHA9, F9, AGXT, THPO, TFR2, CYP8B1, CCK, TMPRSS6, CABP1, NIPSNAP1, HAO1, SLC38A3, KCNV1, NR1I3, SLC25A47, LINC01361, SERPINF2,
HAO2, HGD, ASGR1, HGFAC, CA5A, ITIH1, TDO2, RIDA, ALDH8A1, ACSM2B, BAAT, ABCG8, MGAT5B, OLFM1, UPB1, SLC30A10, KCNC2, HISLA, LIPC, TAT, APOA5, CYP2C9, FAM99B, GCKR, PAH,
PON1, APOC4, DLGAP1-AS4, NADK2, SERPINC1, A1BG, APOC2, ACSM2A, SLC2A2, MCHR2, HSD17B6, ABCG5, TESPA1, APOC3, APOA2, MBL2, AFM, CLDN14, GLDC, TBR1, F13B, SERPIND1, KNG1, MASP2, DBH-AS1,
TTC36, HECW1, SLC22A25, APCS, CPB2, ADH6, AKR1D1, APOM, ITIH2, F2, SLC22A7, AKR1C4, KLKB1, CYP2E1, CES5A, NEU4, SMLR1, APOH, ENC1, NAT2, ARID3C, GABBR2, SPRN, FREM3, AGBL4,
DMGDH, CYP4A22, EHHADH, ANG, CYP2D7, ASGR2, CFHR2, UROC1, SLC10A1, A1CF, CYP4F2, ADAMTS13, LINC02027, FTCD, C8A, FMO3, ADH4, PROZ, CAMK2A, CYP2D6, IGFALS, HPD, LINC01721, VTN, KIF5A,
PLG, C11orf87, ABCC6, RDH16, LRFN2, RTN4RL2, ATOH7, ANGPTL3, ACADSB, ABAT, PON3, HNF4A-AS1, SLCO1B3, PKLR, G6PC1, FAM81A, GYS2, CPS1, TMEM132D, RGS4, LINC01831, AHSG, GLS2, CPN2, ACSM5,
SLC13A5, R3HDM1, TTR, ABCC6P1, LINC01554, LINC02484, TOLLIP, ACOT12, KDM8, HABP2, C8G, SC5D, HPX, F11, CAMK2N1, CREG2, AMBP, LPA, PGLYRP2, NPM2, TAFA1, GLYATL1, C5, CYP2C8, C8B,
PRKAR1B, SAA4, LINC02499, TLCD4, HTR3B, CYP4A11, SLC28A1, FAM99A, RFPL2, SARDH, MST1, CYP2A6, LINGO1, DPYS, GLTPD2, HRG, LINC01476, NPC1L1, APOC1P1, AADAT, SMIM43, TTPA, ABCC2, ORM2, RAB6B,
GLYCTK, APOC1, PDXP, EIF4E1B, BDH1, KIAA1549L, MIR124-2HG, GBP7, NLK, SLC38A4, SHANK2, LPAL2, PHF24, MIR4500HG, GCGR, SLCO1B7, VSTM2A-OT1, ADRA1A, CYP4F11, OR14I1, SPHK2, ALB, PTPRD-DT, ABCB11, PACSIN1,
LINC02428, PNMA6A, SLC22A10, SYT17, ARMC6, C9, LINC01558, ACOT6, CFHR3, LINC02037, RTP1, IGSF23, SULT4A1, SHFL, CFHR1, RTP3, TAFA2, CFHR4, NAGS, ALDH4A1, PLGLB2, LINC01780, CHRM1, HAAO, SYN1,
UGT2B10, ACAA1, ITIH4, SEC14L4, PLA2G12B, AFP, LINC01767, ADGRA1, SPP2, SLCO1B1, SCP2, EXOC3L4, LRRTM4, ATCAY, PTPRT, SYT13, PYCR3, ELFN1, AFMID, SERPINA6, GDA, INHBC, OGDHL, KMO, DLGAP1
